# Myeloid cells in Pancreas

Organism: Homo sapiens
Source: Enrichr library Descartes Cell Types and Tissue 2021
Set type: marker genes of a cell type
Resource: https://descartes.brotmanbaty.org/bbi/human-gene-expression-during-development/

Genes (240):
ABCA13 ADAM28 ADGRE2 AGR2 AQP9 ARL5C ASGR2 ATP8B4 BATF3 BCL2A1 C19orf38 C1orf162 C1QA C1QB C1QC C3AR1 C5AR1 CAMP CARD9 CCDC170 CCDC26 CCR1 CCR2 CCR5 CD14
CD163 CD163L1 CD1D CD209 CD300C CD300E CD300LB CD300LF CD33 CD68 CD83 CD86 CEACAM4 CFP CLEC10A CLEC12A CLEC4A CLEC4C CLEC4F CLEC5A CLEC7A CLEC9A CLNK COL4A3 CPVL
CSF1R CSF2RA CSF3R CSTA CTSZ CX3CR1 CXCL8 CXCR2P1 CYBB DEFA3 E2F3-IT1 ENAM F13A1 FAM221B FAM9B FCAR FCER1G FCGR1A FCGR2A FCN1 FGD2 FGL2 FGR FKBP6 FLT3
FMN1 FOLR2 FPR1 FPR3 GNA15 GPR141 GPR34 GPR35 GPR82 GRAMD1B GZMB HCAR3 HCK HK3 HLA-DPA1 HLA-DQA1 HLA-DQB1 HLA-DQB2 HLA-DRB1 HLA-DRB5 HLA-DRB6 HLA-DRB9 HMGN1P15 HMOX1 HPGDS
HRH1 IDO1 IFI30 IGSF6 IL10 IL1B IL1R2 IL1RN IRF5 ITGAM ITGAX JAML JCHAIN KCNE1 KCNK13 KYNU LEMD1-AS1 LGALS12 LGMN LILRA1 LILRA4 LILRA5 LILRA6 LILRB1 LILRB2
LILRB3 LILRB4 LILRB5 LINC00299 LINC00892 LINC00996 LINC02908 LINGO4 LIPN LRRC25 LST1 LUCAT1 LYZ MCOLN2 MEFV MILR1 MNDA MPEG1 MPO MRC1 MS4A14 MS4A3 MS4A4A MS4A4E MS4A6A
MS4A7 MSR1 MYBPC3 MYO1F NAPSB NCF1 NCF2 NFAM1 NLRC4 NLRP12 NLRP3 NME8 OGFRL1 OSCAR OSM P2RY13 P2RY6 PACSIN1 PADI2 PADI4 PILRA PLD4 PLEK PRAM1 PROK2
PRTN3 PTAFR PTCRA RASGRP4 RENBP RETN RGS17P1 RGS18 RN7SL138P RN7SL288P RN7SL368P RNASE6 RNU4-38P RPL32P1 S100A12 S100A8 S100A9 S100Z SCIMP SCN1B SCT SIGLEC1 SIGLEC10 SIGLEC11 SIGLEC14
SIGLEC5 SIGLEC7 SIGLEC9 SIRPB1 SIRPB2 SLAMF7 SLAMF8 SLC22A20P SLC24A4 SLC31A2 SLC37A2 SMIM35 SOWAHD SPI1 SPNS3 SRGN STYXL2 TARM1 TASL TBXAS1 TFEC TIFAB TIMD4 TLDC2 TLR8
TMEM150B TMEM247 TNNI2 TREM1 TRPM2 TYROBP UPK3A UTF1 VENTX VNN3P VSIG4 WNT10B WNT9B XCR1 ZNF385A
